Disease: Neuralgia
Species: Homo sapiens
Database: Comparative Toxicogenomics Database
Identifier: MESH:D009437

Marker or mechanism genes (25):
- AGER (advanced glycosylation end-product specific receptor): PMID 25014009
- CACNA2D1 (calcium voltage-gated channel auxiliary subunit alpha2delta 1): PMID 17442347, 18400411, 19339603, 24133248
- CXCR2 (C-X-C motif chemokine receptor 2): PMID 31432094
- CXCR4 (C-X-C motif chemokine receptor 4): PMID 17292584
- CYP17A1 (cytochrome P450 family 17 subfamily A member 1): PMID 17720801
- GAL (galanin and GMAP prepropeptide): PMID 18400411
- GFRA1 (GDNF family receptor alpha 1): PMID 18400411
- GRK1 (G protein-coupled receptor kinase 1): PMID 31432094
- GRM5 (glutamate metabotropic receptor 5): PMID 19840219
- HMGB1 (high mobility group box 1): PMID 25014009
- HTR2C (5-hydroxytryptamine receptor 2C): PMID 28011743
- IL12B (interleukin 12B): PMID 31432094
- MIR135A-2: PMID 31432094
- MIR135B (microRNA 135b): PMID 31432094
- MIR208A (microRNA 208a): PMID 31432094
- MIR344F: PMID 31432094
- MIR7688: PMID 31432094
- NTRK1 (neurotrophic receptor tyrosine kinase 1): PMID 18400411
- OPRM1 (opioid receptor mu 1): PMID 14718584, 18400411
- PRKG1 (protein kinase cGMP-dependent 1): PMID 30152261
- SCN10A (sodium voltage-gated channel alpha subunit 10): PMID 18400411
- SCN9A (sodium voltage-gated channel alpha subunit 9): PMID 19557861
- TAC1 (tachykinin precursor 1): PMID 18400411
- TNF (tumor necrosis factor): PMID 20846523
- TNFSF8 (TNF superfamily member 8): PMID 31432094
